# TG(22:2(13Z,16Z)/20:3n6/22:5(7Z,10Z,13Z,16Z,19Z))

Organism: Homo sapiens
Source: Harmonizome dataset HMDB Metabolites of Enzymes
Set type: metabolite
Association: protein-metabolite associations by manual literature curation
Measurement: association by literature curation

Genes (34):
LIPG, P4HB, CPT2, CD36, APOA1, MTTP, LPL, PNLIP, CEL, APOC3, LIPA, CPT1A, APOB, PNPLA4, LIPC, SLC27A1, CETP, LIPE, PNLIPRP2, CES1, MOGAT2, CPT1B, MOGAT3, DGAT1, DGAT2,
LIPF, PLB1, APOA5, PNPLA3, PNLIPRP1, APOA4, MGLL, MOGAT1, APOE

Link: http://www.hmdb.ca/metabolites/HMDB54528
